Gene set: interstrand cross-link repair (GO:0036297)
Species: Caenorhabditis elegans
Database: WormEnrichr library GO Biological Process AutoRIF
Set type: genes linked to the term through PubMed papers that mention both

Genes (11):
- atl-1 (Serine/threonine-protein kinase ATR;non-specific serine/threonine protein kinase)
- brc-1 (Breast cancer type 1 susceptibility protein homolog;RING-type E3 ubiquitin transferase BRCA1)
- brc-2 (DNA repair protein brc-2)
- clk-2 (Telomere length regulation protein clk-2)
- dog-1 (Helicase ATP-binding domain-containing protein)
- fcd-2 (FANCD2)
- helq-1 (Helicase POLQ-like)
- lig-4 (DNA ligase IV)
- mlh-1 (DNA mismatch repair protein S5 domain-containing protein)
- polq-1 (DNA polymerase theta)
- rad-51 (DNA repair protein RAD51 homolog)
